# peptidase inhibitor activity

Organism: Schizosaccharomyces pombe
Source: Gene Ontology annotations
Aspect: molecular function
Evidence codes: EXP inferred from experiment

Binds to and stops, prevents or reduces the activity of a peptidase, any enzyme that catalyzes the hydrolysis peptide bonds.

Genes annotated directly (1):
- sfp47 (SH3 domain-containing protein): enables, EXP (has input ubp4; part of ubiquitin-dependent protein catabolic process) PMID:20838651

Further genes annotated to more specific terms (3):
cut2, fub1, pbi2

Identifier: GO:0030414
Parent terms: is a enzyme inhibitor activity; is a peptidase regulator activity
Child terms with annotated genes: endopeptidase inhibitor activity (3)
